Organism: Homo sapiens
Source: Enrichr library Rummagene kinases
Set type: gene sets mined from supplementary tables of open-access papers
Resource: https://rummagene.com/

Genes (207):
AACS, ACADVL, ALG2, ARCN1, ARF1, ARF4, ARFGAP3, ARL1, ARMCX3, B9D1, BET1, BHLHA15, CALR, CALU, CANX, CCDC163, CCNC, CDC6, CDK2AP2, CHPF, CKAP4, COG3, COPA, COPB2, COPE,
COPG1, CREB3, CREB3L2, CRELD2, DAD1, DDOST, DERL2, DERL3, DNAJB11, DNAJB9, DNAJC10, DNAJC12, DNAJC25, DNAJC25-GNG10, DNAJC3, DSTN, EDEM1, EDEM2, EIF2AK3, ENTPD7, ERLEC1, ERO1B, ERP44, FAM174B, FAM3C,
FBXO16, FICD, FKBP11, FKBP14, FKBP1A, FKBP1C, FKBP2, FNDC3A, FNDC3B, FTSJ1, GABARAPL1, GABARAPL3, GALK2, GFPT1, GMPPA, GMPPB, GOLGA2, GOLGA5, GOLGB1, GOLPH3L, GORASP2, HERPUD1, HID1, HM13, HSD17B4,
HSP90B1, HSP90B2P, HSPA13, HSPA5, HYOU1, IDE, KCNK6, KDELR2, KIAA0513, LARP1B, LMAN1, LMAN2, LRRC59, MAGT1, MANF, MBNL2, MCFD2, MGAT2, MIA3, MLEC, MOGS, MSTO1, MTDH, MYDGF, NANS,
NFXL1, NOMO1, NOMO2, NOMO3, NUCB2, NUS1, OS9, OSTC, P4HB, PAIP2B, PDIA3, PDIA4, PDIA5, PDIA6, PDXK, PGM3, PLOD3, PLPP5, PPIB, PREB, PRRC1, QPCTL, RAB1A, RAB24, RABAC1,
RNASE4, RPL36A, RPL36AL, RPN1, RPN2, RRBP1, RUSF1, RWDD2A, SDF2L1, SEC11C, SEC13, SEC23B, SEC24C, SEC24D, SEC31A, SEC61A1, SEC61B, SEC61G, SEC63, SELENOK, SELENOM, SELENOS, SERP1, SF3B5, SIL1,
SLC10A7, SLC1A4, SLC30A7, SLC33A1, SLC35B1, SLC35D4, SLC38A10, SLC39A7, SMIM14, SND1, SPCS2, SPCS3, SRP19, SRP68, SRP72, SRPRA, SRPRB, SSR1, SSR2, SSR3, SSR4, ST6GALNAC4, STT3A, STX5, SURF4,
SYTL1, SYVN1, TBL2, TCEAL9, TM9SF1, TMED10, TMED2, TMED5, TMED7, TMED7-TICAM2, TMED9, TMEM214, TMEM243, TMEM263, TMEM39A, TMF1, TRAM1, TSPYL2, TVP23B, TVP23C, TVP23C-CDRT4, TXNDC11, TXNDC15, TXNDC5, UFM1,
UGDH, USO1, WARS1, WFS1, WIPI1, XBP1, YIPF5

Set: PMC8906867-pbio.3001569.s011.xlsx-HEK And SupT1 Up XBP1s-S7 Data List Of Genes Upregulated In Both HEK293DAX And SupT1DAX Cells For XBP1s Vs Basal EPHA3
Study: PMC8906867
